achalasia
Rattus norvegicus, Rat Genome Database disease ontology annotations

An esophageal disease that is characterized by an inability of the esophagus to move food toward the stomach resulting from the lower esophogeal sphincter not fully relaxing during swallowing.

Identifier: DOID:9164
Synonyms: achalasia of cardia; achalasia of esophagus; achalasias; cardiospasm; cardiospasms; esophageal achalasia
Parent terms: is a dyskinesia of esophagus
Child terms with annotated genes: triple-A syndrome (1); Familial Esophageal Achalasia (1); Moyamoya Disease 6 with Achalasia (1); Achalasia-Progeroid Syndrome (1)
Evidence codes: ISO sequence orthology; ISS sequence or structural similarity

Genes annotated directly (7):
- Aaas (aladin WD repeat nucleoporin): ISO PMID:16098009 | susceptibility, ISO PMID:16098009
- Lmna (lamin A/C): ISS from MouseDO
- Nos1 (nitric oxide synthase 1): ISS from MouseDO
- RT1-Ba (RT1 class II, locus Ba): ISO PMID:11837716; ISO from CTD PMID:24997987
- RT1-Bb (RT1 class II, locus Bb): ISO PMID:11837716; ISO from CTD PMID:24997987; ISO PMID:30092016; 1 more
- Spry2 (sprouty RTK signaling antagonist 2): ISS from MouseDO
- Vipr1 (vasoactive intestinal peptide receptor 1): onset, ISO PMID:19309439

Further genes annotated to more specific terms (3):
Gucy1a1, Bud13, Gmppa
